Organism: Mus musculus
Source: Rat Genome Database disease ontology annotations
Evidence codes: IAGP association of genotype and phenotype; ISO sequence orthology

Genes annotated directly (4):
- Fhl1 (four and a half LIM domains 1): IAGP from MouseDO
- Mir208b (microRNA 208b): ISO from ClinVar PMID:25741868
- Myh6 (myosin, heavy polypeptide 6, cardiac muscle, alpha): ISO from ClinVar PMID:25741868
- Myh7 (myosin, heavy polypeptide 7, cardiac muscle, beta): ISO from ClinVar PMID:10563488

Disease: scapuloperoneal myopathy
A muscular dystrophy which begins at the lower legs and affects the shoulder region earlier and more severely than distal arm.
Identifier: DOID:0060253
Parent terms: is a Emery-Dreifuss muscular dystrophy
Child terms with annotated genes: autosomal dominant hyaline body myopathy (2); X-Linked Scapuloperoneal Muscular Dystrophy (1)
